Drosophila punjabiensis: curated Gene Ontology annotations
Source: UniProt-GOA
Evidence codes: ISS sequence or structural similarity

alpha-amylase activity (molecular function, GO:0004556)
- Amyrel (Alpha-amylase-related protein): enables, ISS
